# Tsukahara Syndrome

Organism: Homo sapiens
Source: Rat Genome Database disease ontology annotations
Evidence codes: IAGP association of genotype and phenotype

Genes annotated directly (1):
- ZNF407 (zinc finger protein 407): IAGP from ClinVar PMID:25741868

Identifier: DOID:9000997
Synonyms: RADIOULNAR SYNOSTOSIS-MICROCEPHALY-SCOLIOSIS SYNDROME; Radioulnar Synostosis with Microcephaly, Short Stature, Scoliosis, and Mental Retardation
Parent terms: is a scoliosis; is a intellectual disability; is a microcephaly; is a synostosis; is a syndrome; is a Growth Disorders; is a Multiple Abnormalities
